GO term: MutLalpha complex binding
Species: Mus musculus
Database: Gene Ontology annotations
Description: Binding to a MutLalpha mismatch repair complex.
Identifier: GO:0032405
Parent terms: is a mismatch repair complex binding
Aspect: molecular function
Evidence codes: IEA electronic annotation; ISO sequence orthology

Genes annotated directly (6):
- Atr (ataxia telangiectasia and Rad3 related): enables, ISO
- Msh2 (mutS homolog 2): contributes to, IEA; ISO
- Msh6 (mutS homolog 6): contributes to, IEA; ISO
- Pcna (proliferating cell nuclear antigen): enables, IEA; ISO
- Trex1 (three prime repair exonuclease 1): enables, IEA; ISO PMID:16713580
- Wrn (Werner syndrome RecQ like helicase): enables, IEA; ISO
